Organism: Mus musculus
Source: miEAA, miRWalk Pathways mature

microRNAs (10):
- mmu-miR-34b-5p
- mmu-miR-19b-3p
- mmu-miR-181a-5p
- mmu-miR-362-5p
- mmu-miR-124-3p
- mmu-miR-758-3p
- mmu-miR-122-5p
- mmu-miR-301b-3p
- mmu-miR-9-5p
- mmu-miR-149-5p

microRNA set: mmu00340 Histidine metabolism
